Organism: Homo sapiens
Source: Enrichr library huMAP
Set type: proteins that physically interact with the named protein or belong to its complex
Resource: http://proteincomplexes.org/

Genes (14):
MED14 MED29 MED4 MED23 MED31 MED22 MED12L MED6 MED20 MED27 MED17 MED13 MED25 CDK19

Set: MED9
